# CYP19A1

Organism: Homo sapiens
Source: miEAA, miRTarBase mature

microRNAs (7):
hsa-let-7f-5p, hsa-miR-106a-5p, hsa-miR-19b-3p, hsa-miR-335-5p, hsa-miR-378a-3p, hsa-miR-515-5p, hsa-miR-98-5p
